NONHSAG031663
Homo sapiens, miEAA, NPInter mature

microRNAs (7):
- hsa-miR-4429
- hsa-miR-143-3p
- hsa-miR-320b
- hsa-miR-135b-5p
- hsa-miR-6088
- hsa-miR-532-3p
- hsa-miR-4770
